hnf3beta
Homo sapiens, Harmonizome dataset GeneRIF Biological Term Annotations

Set type: biological term
Association: gene-biological term associations from literature-supported statements describing functions of genes
Measurement: association by literature curation

Genes (10):
ADH1A, F2, FOXA2, GATA2, HNF4A, HPGD, PDX1, SLCO1B3, SP1, SP3
